Gene set: nucleic acid metabolic process (GO:0090304)
Species: Caenorhabditis elegans
Database: WormEnrichr library GO Biological Process AutoRIF Predicted zscore
Set type: genes predicted for the term from their co-expression with genes already linked to it

Genes (199):
osm-3, bltp-2, ssl-1, ncl-1, nsf-1, F41H10.3, gex-3, rbm-26, dcaf-1, frm-1, egl-4, znf-236, vps-16, rig-4, F54B3.1, gcn-2, F25B4.3, dkf-2, mtm-3, pis-1, lpd-3, Y71G12B.13, gcn-1, plx-1, atm-1,
Y35H6.3, pdzd-8, gsox-1, rsks-1, pqn-87, ten-1, fnip-2, M03D4.5, rpoa-1, fhip-1, pmr-1, Y41E3.7, nrps-1, vps-8, par-3, C10G11.6, unc-40, mel-46, ubr-4, vab-1, ints-1, dock-11, ehbp-1, scpr-1, F53H1.3,
let-363, Y79H2A.3, ccz-1, set-9, let-765, nol-6, Y52B11A.11, let-526, sur-2, let-711, pld-1, pad-1, hum-2, ing-3, M01E5.3, Y48A6C.1, F26F2.7, gls-1, npp-10, gldi-3, psme-4, daf-4, rrf-3, eel-1, gap-3,
athp-2, Y92H12A.5, zyg-8, dhc-1, npp-3, ced-5, spk-1, sel-2, C03A7.2, Y57G11C.18, zyg-9, ubr-5, nhl-2, depd-5, ttc-7, lin-36, prg-1, nrd-1, vps-15, Y60A3A.11, dip-2, agef-1, Y75B8A.13, daf-5, vps-50,
cmtr-1, ZK524.4, larp-1, taf-2, algn-8, snrp-200, ama-1, kin-18, npp-7, nhr-20, atl-1, M04F3.5, imb-3, daf-1, znfx-1, zfp-1, M01E5.4, C32D5.10, trr-1, mig-38, hrpu-1, ulp-4, tftc-1, Y50D7A.8, C50F2.2,
mrp-7, daf-19, dgk-4, attf-3, rbc-2, rme-8, Y46E12BL.2, F55F10.1, T11G6.5, zer-1, apc-17, ric-7, fzr-1, mask-1, hecd-1, ced-7, tat-5, R05H10.3, pezo-1, wnk-1, T28B11.1, jmjd-2, unc-26, spr-5, denn-4,
pcf-11, cyk-1, wshc-4, gldr-2, vps-13D, ecps-1, noa-1, Y48G1C.8, phkb-1, chc-1, B0511.12, lin-13, Y54E2A.4, T04C9.1, Y50D7A.1, C09D4.4, T24B8.7, tol-1, phka-1, ints-3, hpo-39, pifk-1A, ZK688.5, bris-1, rpi-2,
picd-1, cfp-1, rga-3, R04E5.8, athp-1, nte-1, rin-1, mtm-10, ymel-1, sma-9, Y47H9C.9, rbm-12, sax-7, xpo-1, fcho-1, csk-1, cls-2, kin-4, dpy-21, mrck-1, vbh-1, pqn-41, lst-6, tra-1
